Myrmica ruginodis: curated Gene Ontology annotations
Source: UniProt-GOA
Evidence codes: ISS sequence or structural similarity

DNA binding (molecular function, GO:0003677)
- His4 (Histone H4): enables, ISS

nucleosome assembly (biological process, GO:0006334)
- His4: involved in, ISS

nucleosome (cellular component, GO:0000786)
- His4: part of, ISS
